Organism: Mus musculus
Source: Enrichr library MGI Mammalian Phenotype 2017
Set type: genes associated with a phenotype

Genes (31):
- Alk (anaplastic lymphoma kinase)
- Apaf1 (apoptotic peptidase activating factor 1)
- Hap1 (huntingtin-associated protein 1)
- Arnt2 (aryl hydrocarbon receptor nuclear translocator 2)
- Avp (arginine vasopressin)
- Ebf2 (early B cell factor 2)
- Esr1 (estrogen receptor 1 (alpha))
- Fgf8 (fibroblast growth factor 8)
- Foxb1 (forkhead box B1)
- Cycs (cytochrome c, somatic)
- Gm2a (GM2 ganglioside activator protein)
- Hesx1 (homeobox gene expressed in ES cells)
- Kiss1r (KISS1 receptor)
- Ncoa6 (nuclear receptor coactivator 6)
- Ndn (necdin, MAGE family member)
- Nkx2-1 (NK2 homeobox 1)
- Nr5a1 (nuclear receptor subfamily 5, group A, member 1)
- Otp (orthopedia homeobox)
- Peg3 (paternally expressed 3)
- Pou3f2 (POU domain, class 3, transcription factor 2)
- Rax (retina and anterior neural fold homeobox)
- Shisa2 (shisa family member 2)
- Sim1 (single-minded family bHLH transcription factor 1)
- Sox3 (SRY (sex determining region Y)-box 3)
- Trp73 (transformation related protein 73)
- Tub (TUB bipartite transcription factor)
- Ubb (ubiquitin B)
- Ucp2 (uncoupling protein 2 (mitochondrial, proton carrier))
- Vac14 (Vac14 homolog (S. cerevisiae))
- Vax1 (ventral anterior homeobox 1)
- Zic5 (zinc finger protein of the cerebellum 5)

Gene list: MP:0000837 abnormal hypothalamus morphology
